achromatopsia 2
Rattus norvegicus, Rat Genome Database disease ontology annotations

An achromatopsia that has material basis in homozygous or compound heterozygous mutation in the CNGA3 gene on chromosome 2q11.

Identifier: DOID:0110007
Synonyms: ACHM2; CNGA3-RELATED RETINOPATHY; RMCH2; Rod monochromacy 2; Rod monochromatism 2; total color blindness
Parent terms: is a autosomal recessive disease; is a achromatopsia
Evidence codes: ISO sequence orthology; ISS sequence or structural similarity

Genes annotated directly (1):
- Cnga3 (cyclic nucleotide gated channel subunit alpha 3): ISO from CTD; ISO from OMIM; ISO from ClinVar PMID:11536077; 1 more
